# PMC9528698-NIHMS1835045-supplement-Supp Table 19.xlsx-TTN control-Gene TTN

Organism: Homo sapiens
Source: Enrichr library Rummagene kinases
Set type: gene sets mined from supplementary tables of open-access papers
Resource: https://rummagene.com/

Genes (566):
ABCA3, ABCG2, ABLIM1, ABLIM3, ABO, ACSL1, ACSS3, ACTA1, ADAM10, ADAMTS5, ADAMTS8, ADCY2, ADD3, ADGRD1, ADRA1B, AFAP1L2, AFF1, AFF3, AGMO, AGO4, AGPS, AJAP1, AKAP13, AKAP6, AKT3,
ALDH5A1, AMOTL1, ANKFY1, ANKRD10, ANKRD28, ANKRD29, ANXA4, AOPEP, AP4B1, APAF1, APBB2, APPL2, ARHGAP10, ARHGAP12, ARHGAP21, ARHGAP22, ARHGAP26, ARHGEF26, ARHGEF28, ARHGEF6, ARHGEF7, ARID4A, ARL15, ARMC2, ASAP1,
ASAP2, ASCC3, ATF7IP, ATL1, ATOSA, ATP10A, ATP10D, ATP2C1, ATP9A, AUH, BACH2, BBS2, BCL2L11, BCL7A, BEND7, BICRAL, BMP4, BMP6, BNIP3L, BTBD8, C2CD5, C5, C8orf44-SGK3, CADPS2, CAMK2B,
CARMIL1, CCDC171, CCDC28A, CCDC30, CCDC68, CCDC7, CCND1, CCND3, CCNG2, CCSAP, CDC42BPA, CDH13, CDH2, CDK15, CDKL1, CENPC, CEP290, CERS6, CFAP70, CFH, CHD6, CHN1, CHST7, CILK1, CLASP1,
CLMN, CLMP, CLYBL, CMYA5, CNBD1, CNKSR3, CNTRL, COBLL1, COL8A1, COLEC12, COLGALT2, CORIN, CPEB3, CPED1, CRACD, CRADD, CREBRF, CRELD1, CRIM1, CRISPLD1, CRPPA, CSRNP3, CTDSPL, CUL4B, CXCL13,
CYP19A1, DAPK1, DCAF6, DCBLD2, DCDC2C, DDX60, DENND1A, DENND4C, DENND5B, DERA, DGKH, DIPK1C, DMTF1, DOCK11, DOCK5, DOCK9, DOK5, DPYD, DST, DTX4, DYNC2H1, DYNC2LI1, DZANK1, ECHDC2, EEF2K,
EEIG2, EFHD1, EFR3A, EGFR, ELAPOR2, ELF1, ELP1, ELP2, ELP4, ENOX1, ENOX2, ENTREP1, EPHA3, ERGIC1, ETV5, EVI5, EXT1, EZH1, F2R, FAM117B, FAM13A, FAM174B, FAXDC2, FBXL20, FBXL4,
FBXO32, FBXO38, FBXO42, FCHO2, FCHSD2, FGD4, FGF14, FGFR1OP2, FIGN, FMNL2, FMO3, FNIP2, FOXN2, FOXN3, FOXO3, FOXP1, FRYL, FRZB, FSD1L, GAB1, GALNT13, GALNT7, GALR1, GATA6, GLDN,
GLI3, GLIS1, GLT8D2, GMCL1, GMCL2, GNAI1, GNB4, GNB5, GOLM1, GPI, GPLD1, GPM6B, GPR137B, GPRASP1, GRAMD1C, GRB10, GREB1, GSAP, GSDME, HACE1, HDX, HEG1, HERC1, HERC3, HEY1,
HMGCLL1, HPGD, HPS3, HS3ST1, HS3ST3A1, HS3ST3B1, HTR4, HYCC1, IGF1R, IGFBP2, IL16, IL1RAPL1, IMPA1, INPP4A, INPP5A, IPO11, IQGAP2, IRS1, IRS2, ITGA1, ITGA10, ITGB5, ITGB8, JAK1, JAK2,
JCAD, JMY, KALRN, KANK1, KAT2B, KAT6B, KBTBD12, KCNMA1, KCNMB4, KCNQ3, KCTD3, KCTD8, KCTD9, KDM3A, KIAA0586, KIF13A, KIF13B, KIF5C, KIRREL3, KITLG, KLF12, KLF3, KLF7, KLHL24, KLHL29,
KLHL3, LAMB1, LDLRAD3, LEPR, LGR5, LIN7A, LIPH, LMO7, LRBA, LRCH1, LRMDA, LRRC17, LRRC3B, LRRK2, MALRD1, MAMDC2, MAP1B, MAP2, MAP3K3, MAP3K5, MAP4K3, MAP4K5, MAPK8, MASP1, MBNL3,
MBOAT2, MED13L, MEOX2, METTL4, MFAP5, MIPEP, MIS18BP1, MLLT3, MME, MOB3B, MOXD1, MTMR12, MTMR14, MTSS1, MTUS1, MUSK, MXI1, MYO9A, N4BP2L1, NAALADL2, NAP1L1, NBEA, NBEAL1, NCKAP5, NCKIPSD,
NCOA2, NDC80, NDST4, NDUFAF6, NEDD4, NEO1, NHSL1, NIBAN1, NOX4, NPAS3, NPDC1, NPPB, NRG3, NRXN3, NUBPL, NWD1, OGA, OMD, P2RY1, PAG1, PALM2AKAP2, PAM, PAPLN, PCM1, PCMTD2,
PCOLCE2, PCSK6, PDE7B, PDGFA, PDGFD, PDS5A, PDZD2, PEAK1, PELI1, PGR, PHACTR1, PHF21B, PHKA1, PI16, PIGZ, PIK3CA, PINK1, PIWIL4, PKN2, PLAGL1, PLB1, PLCB4, PLEKHA1, PLEKHA2, PLEKHH2,
PLSCR4, PLXDC2, PLXNA2, PNPLA7, POC1B, PPM1B, PPM1K, PPP1CB, PPP1R9A, PPP2R2B, PPP6R3, PREX2, PRKCE, PRKCH, PRKD3, PRKX, PRKY, PRR16, PRTG, PTBP2, PTPDC1, PTPN13, PTPN21, PTPN3, PTPN9,
PTPRG, PTPRM, QPCT, RAB8B, RABEP1, RAD52, RADIL, RANBP17, RANBP9, RAP1GDS1, RAPGEF2, RAPGEF5, RARB, RASA2, RASAL2, RB1CC1, RCSD1, REPS1, RERE, RETREG1, RETREG3, RFTN2, RFX3, RGCC, RGL1,
RGS11, RHOBTB3, RIMKLB, RMND5A, RNF115, RNF130, RNF144A, RNF150, ROR1, RPH3AL, RPS6KA5, RYR3, SAMD5, SCN7A, SCUBE2, SESN1, SESN3, SETDB2, SEZ6L, SFRP4, SFXN4, SGIP1, SGK3, SHISA6, SHROOM3,
SLC10A6, SLC22A15, SLC25A45, SLC28A2, SLC43A1, SLC44A1, SLC44A5, SLC46A3, SLC4A8, SLX4IP, SMC6, SMCHD1, SMS, SNCAIP, SORBS1, SORCS1, SORT1, SOS2, SOX13, SP110, SPATA18, SPECC1, SPINK13, SPOPL, SPPL3,
SPRED2, SSX2IP, ST8SIA4, STAG2, STIM1, STK17B, STK38, STK39, STRN, STX7, SUB1, SULF1, SULT1C3, SULT1C4, SUPT3H, SUSD4, SWAP70, SWT1, SYNPO2, SYTL4, TAMM41, TBC1D1, TBC1D32, TBX15, TCP11L1,
TCP11L2, TESPA1, TFDP2, TGFB2, THBS4, THSD4, TIPARP, TLL2, TM7SF3, TMEM131L, TMEM132C, TMEM144, TMEM164, TMEM204, TMEM50B, TMEM71, TNRC6B, TNS3, TP53INP1, TPCN1, TPD52L1, TRIO, TRMT1L, TRPC1, TSC22D3,
TTC39B, UACA, UBALD2, UNC13B, UNKL, USP53, USP54, UTRN, VIPR2, WARS2, WASF2, WASL, WDFY2, WDR19, WDR48, WDR90, WDTC1, WIPI1, XPO1, YPEL1, ZBTB20, ZFHX3, ZFR, ZMAT1, ZNF107,
ZNF208, ZNF235, ZNF263, ZNF280D, ZNF365, ZNF382, ZNF420, ZNF438, ZNF471, ZNF608, ZNF704, ZNF729, ZNF880, ZNF91, ZNF99, ZPLD1

Study: PMC9528698
